Organism: Bos taurus
Source: Gene Ontology annotations
Aspect: biological process
Evidence codes: IEA electronic annotation

Genes annotated directly (2):
- FA2H (fatty acid 2-hydroxylase): involved in, IEA
- CLN3 (CLN3 lysosomal/endosomal transmembrane protein, battenin): involved in, IEA

Further genes annotated to more specific terms (8):
CAV1, CAV2, CAV3, EMP2, FLOT1, ILK, IQGAP1, PACSIN2

GO term: plasma membrane raft organization
A process that is carried out at the cellular level which results in the assembly, arrangement of constituent parts, or disassembly of plasma membrane rafts.
Identifier: GO:0044857
Parent terms: is a membrane raft organization; part of plasma membrane organization
Child terms with annotated genes: plasma membrane raft assembly (8)
